# Intervertebral Disc Degeneration

Organism: Homo sapiens
Source: DisGeNET, all sources
Class: Disease or Syndrome

Score 0.3 or more (3):
TGFB1, HTRA1, SPARC

Score 0.1 to 0.3 (12):
SMAD3 LMNA ACAN HGD IL1B IL6 PRKN SPG7 TNF VDR GPC6 CSMD1

Score below 0.1, mostly text-mined (327):
BMP7 IL1A COL9A3 MMP3 MIR21 COL2A1 MMP13 SOX9 GDF5 ADAMTS4 BMP2 CASP3 COL9A2 CCN2 DCT HIF1A IL17A MMP1 RANBP2 TIMP1 TRP-AGG2-6 TRP-TGG3-1 TRPC3 VEGFA CILP
ADAMTS3 ADAMTS5 NLRP3 MIR155 COMT FN1 GRN IL1RN IL10 IVD JUN MMP2 MMP9 NGF PIK3CA PIK3CB PIK3CD PIK3CG MAPK1 MAPK3 PTH CCL3 THBS2 TLR4 TNFSF10
ASIC3 SIRT1 ASPN FTO CD38 COL1A1 CRK MAPK14 CTNNB1 FOS FOSB IGF1 IGF1R IGFBP5 JUNB JUND KRT8 LIF MT-CO2 RELA SOD2 STAT3 SYT1 TIMP3 AIMP2
TNFRSF11A GRAP2 YAP1 AHSA1 TXNIP SIRT3 RNF19A POLDIP2 SIRT6 GORASP1 WNK1 EGLN3 IS1 GDF6 MIR10B MIR125A MIR143 MIR221 MIR494 ACTB ADH1B AKT1 AMH ANGPT2 XIAP
APOE FAS FASLG AQP3 AR ATP7A BAK1 BCL2 BDNF BGN KLF5 BTF3P11 CA12 CALCA CALCR CASP1 CASP9 CAV1 CD74 CDA CDK9 CDKN1B COL3A1 COL11A2 HAPLN1
CSF1 CSF1R DDIT3 DMD E2F4 EDN1 EEF2 EGFR EPAS1 EPHB2 EZH2 FOXC2 FOXO1 FOXO3 FLNB MTOR GABPA GAP43 GAS1 GLI1 GRB10 GSR GTF2H1 HMGB1 HMOX1
HOXD10 IAPP ICAM1 IDH1 IDH2 IGFBP3 IGFBP6 CXCL8 IL13 IL16 JAG2 KRT5 LAMP2 LDHA LEP LGALS3 LTF SMAD1 MATN3 MC3R MC5R MCAM MGP MAP3K9 MMP14
MMP16 MUC1 MYD88 NFE2L2 NFIX NGFR NOS1 NOTCH1 NOTCH2 CCN3 NPPA NRF1 OPA1 TNFRSF11B P2RX7 PECAM1 SERPINE2 PLXNA1 PON1 PPARG SRGN MAP2K6 PRL PTEN PTGS2
PTH1R RMRP RPL10 RPS23 RREB1 CCL4 SHOX SHOX2 SIM2 SUMO2 SPP1 TAC1 TCF7L2 TFAP2A TLR2 TNFAIP6 TRPC6 TYRP1 BEST1 WNT5A WNT11 YWHAB YWHAZ RAB7A TFEB
RASSF7 PPM1D SLC25A12 TP63 BECN1 RIPK1 IL18RAP SQSTM1 PDLIM7 ADAMTS1 TBPL1 PIEZO1 DGCR2 EIF1 CPQ POSTN KHDRBS1 NFAT5 HPSE LILRB1 PPARGC1A FAF1 FSTL1 ADAMTS7 MMRN1
SIRT2 SULF1 RHOBTB2 PHLPP1 BRD4 NUP62 SNHG1 IL37 SETD2 IL22 SOST DCTN4 ERRFI1 DDIT4 EGLN1 TUG1 CSGALNACT1 ANGPTL8 KIAA1217 RETN COXFA4L2 TIGAR ADGRG6 TSHZ3 IL21
TRPV4 SRR XYLT1 SMURF2 ASPSCR1 SESN3 VMA21 NEAT1 LINC00641 PGP RAB7B MIR122 MIR125B1 MIR127 MIR132 MIR146A MIR150 MIR154 MIR15A MIR15B MIR181A2 MIR182 MIR184 MIR193A MIR20A
MIR203A MIR206 MIR210 MIR215 MIR222 MIR27A MIR93 MIR96 HCG18 MIR570HG MIR326 MIR431 MIR202 MIR499A MIR483 MIR486-1 MIR532 MIR616 MIR625 MIR640 KRT8P3 MIR665 IQANK1 MIR3150A MIR2355
LINC00958 MTCO2P12

UMLS: C0158266
